Organism: Bos taurus
Source: Gene Ontology annotations
Aspect: molecular function
Evidence codes: IBA biological aspect of ancestor; IEA electronic annotation

Genes annotated directly (2):
- NPY1R (neuropeptide Y receptor Y1): enables, IEA
- NPY4R (neuropeptide Y receptor Y4): enables, IBA; IEA

GO term: pancreatic polypeptide receptor activity
Combining with pancreatic polypeptide PP to initiate a change in cell activity.
Identifier: GO:0001602
Parent terms: is a neuropeptide Y receptor activity
